# PMC8724844-bt-30-1-98-supple2.xlsx-Hallmark pathways-FOSL1 FOSL1

Organism: Homo sapiens
Source: Enrichr library Rummagene transcription factors
Set type: gene sets mined from supplementary tables of open-access papers
Resource: https://rummagene.com/

Genes (45):
APAF1, CD40, COX6B1, CRAT, CTPS1, CTSC, CXCL5, CXCL6, ECSIT, EIF2AK3, EPSTI1, FKBP5, GPC1, GPX3, GSN, HHEX, HK1, HMGB2, HSPA1L, HSPE1, JAM3, KIF5C, KRT4, LMNB1, MAOA,
MCCC2, MGMT, MMP3, OVOL2, PEX11A, PF4, PF4V1, PPP1CA, PRC1, PRMT3, RPS2, RRP12, S100A1, SNX2, SPEG, STK25, TAF13, TRIB3, TRIM26, XK

Study: PMC8724844
